Organism: Canis lupus familiaris
Source: Gene Ontology annotations
Aspect: molecular function
Evidence codes: IEA electronic annotation

Genes annotated directly (1):
- LMTK2 (lemur tyrosine kinase 2): enables, IEA

Further genes annotated to more specific terms (1):
- IQGAP3 (IQ motif containing GTPase activating protein 3)

GO term: myosin VI binding
Binding to a class VI myosin. The myosin VI heavy chain has a single IQ motif in the neck and a tail region with a coiled coil domain followed by a unique globular domain, a unique insertion that enables myosin VI to move towards the pointed or minus end of actin filaments.
Identifier: GO:0070853
Parent terms: is a myosin binding
Child terms with annotated genes: myosin VI light chain binding (1)
